# LHX9 (LIM homeobox 9)

Organism: Homo sapiens
Source: ChEA3 tissue library, hematopoietic
Content: genes co-expressed with the factor in samples of this tissue

Co-expressed genes (300):
CNTN6, AKAIN1, OR11I1P, NCMAP, OR4A2P, VN1R9P, AADAC, PGR, KB-1247B1.1, GXYLT1P4, NOS2P1, RP11-882I15.1, RP11-359P14.3, RP11-468N14.12, OR52E3P, IGHVIII-5-2, SOD2P1, KRTAP10-5, SNRPGP6, SNRPCP1, RP11-140C18.2, H2AC3P, MTCO1P21, NUP210P1, OR6C74,
RP11-296I10.5, AC018634.9, RP11-175M2.1, H2AB2, RIT2, CYP8B1, BTG3P1, RP11-56P9.5, MTCO1P45, CDY22P, KRT223P, RP11-56P9.6, RP4-799G3.2, USH1G, CYCSP4, CARD14, IFNA1, JCHAINP1, ME2P1, RP11-366M4.8, RP11-31K23.1, PSMA2P1, RP11-679I18.4, CETN1, WDPCP,
RP11-153M7.3, DDX43P2, FOXD4L5, ECM1P1, CBY2, TTC39A, CCDC122, NUTF2P2, NTAN1P3, CCER1, RBFOX1, CH17-248H7.2, RP5-1121H13.1, RP11-453N3.1, RP11-574M7.1, SGO1P1, MAS1LP2, SLC2A2, SVEP1, GTF2A1L, OR5AK3P, KRT18P18, RBMY2YP, PPP1R26P2, TMEM145,
RP11-78E6.1, RGS8, C8A, RP11-93B21.1, ZNHIT3, FCRL5, GPR33, RP11-536P16.3, MYLK3, NECTIN4-AS1, PROS2P, MTCO2P7, TEX26, ABCC12, AC104057.1, AC010141.8, C10orf53, HCG22, RP4-775D17.1, AP002962.1, VDAC3P1, RFPL4AP7, RPL7P45, FAM231C, SPACA9,
RP11-432L12.1, PNLIPRP2, ZNF26, RP3-454G6.2, RP11-754I20.3, COX6CP15, RP11-454P7.1, CST9L, OR8L1P, SIGLEC20P, LIMD1, RP11-24C14.1, RP11-715F10.6, TECRL, BEST3, SALL4P5, ATP6V1B1, COMMD4, RP11-129H15.1, RHBDL2, OR5H6, RAD51AP2, RP11-529A4.4, RP11-288G3.4, RP11-424I3.1,
RP11-983C2.1, RP11-613E4.5, MKRN6P, RP1-85D24.4, GALNTL5, RP11-47G4.1, KDELR3, CTD-3020H12.3, RP11-529P9.1, SLCO1B1, RP11-358N4.5, RP11-529A4.9, IL25, RP11-646E18.3, F11, PGBD4P2, AL050303.11, AC008265.2, EPHA6, OR7E97P, OR4D6, RP3-407E4.3, UBTFL2, PHB2P1, IFNL4P1,
CTA-85E5.7, HPRT1P3, AC005176.3, RP11-164A6.1, TFPI, TMEM169, OR56A1, TRAV11, FMO2, CKBP1, SNURFL, RP11-69H7.4, OOEP, OR4A9P, TMEM260, CTD-2144E22.11, RP11-336F14.1, PEX26, IFNL3, POU5F2, QNG1, CLEC4GP1, PSMA3P1, ZNF705D, AC016908.1,
SSU72L2, SYNPR, ATP1B1P1, KCNA7, MTND1P30, DRD1, GK5, IGHVII-30-43, TPRXL, SNX33P1, AC007618.3, CDH17, H3P26, CASP8, SPTLC3, OR4Q3, SLFN12, OR11H5P, IZUMO3, CTD-2619J13.1, RP1-69B13.2, TCP1P1, RIMS1, RP11-35D5.4, TRIM51JP,
ZNF480, ADGRE1, RP11-339A11.1, PTPRQ, RP11-436M15.1, RP3-364H10.1, OR7E22P, PCDHA4, SOX5, MTATP6P17, SLC35F4, ARPC3P2, RP11-109E12.4, RP11-766F14.2, FAM166AP6, LPAL2, VN2R1P, RP11-91K8.4, RP5-1136G13.1, KRTAP8-1, POU4F3, SLC22A2, RP11-640M9.4, CDC27P3, HLA-L,
TTC1, ANAPC5, GTF2H2B, RP11-510P12.1, ABCA4, NF1P1, LDHBP3, RP11-530I17.2, MTND2P31, RCC2P8, SHROOM2, AC006335.11, RBMY1B, AC112229.6, RP11-769N22.2, RP11-692E14.1, THOC1, CGNL1, RP11-109L13.1, GPR137C, OR6Y1, STARD10, FGF13, CTD-2269E23.3, RP11-46D6.4,
KNG1, CPXM2, CSTPP1, GADL1, RP11-262H14.5, AP4S1, LYARP1, RP1-73A14.2, TTC36, TEX13C, TRAPPC3L, OR11H6, PEX11A, MLANA, CDY15P, HTN3, OR8U3, C3orf85, CFAP69, POU5F1P7, EFHC1, RPAP2, RP11-534P19.1, RP11-50I19.1, RP11-68E19.1,
TTC34, ZNF299P, ZBTB46, RP11-744H18.1, RGS7BP, AP3B2, FBXO15, RP11-56P9.10, TNFRSF9, RP4-668E10.3, NLGN1, OR2AS2P, LRRC72, AMN1, SRIP3, ABCC10, OTOP2, PGM5P2, BMP6P1, OR5BN2P, EPHX4, ELOBP2, KCTD16, ZNF37BP, TUBBP9
